Organism: Homo sapiens
Source: Human Protein Atlas

Genes (151):
AARS1, ACAA2, ADM2, AFG3L2, ASNS, ATF4, ATP5F1A, ATXN2L, BCL2, BLTP3A, C18orf32, C18orf54, C3orf38, CARS1, CBS, CBX4, CEBPB, CEBPG, CEP192, CEP76, CGGBP1, CHAC1, CTDP1, CTH, CTXN3,
CUZD1, DDIT3, DDIT4, EIF1, EIF4EBP1, ELAC1, ELP2, ENOSF1, ESCO1, FAM24B, FGF21, FGF23, GARS1, GFPT1, GOT1, GPT2, GRPEL2, GTPBP2, HAUS1, HDHD2, HERPUD1, IER3IP1, IGHV3-49, IGHV4-39, IMPACT,
INHBE, INO80C, IZUMO1, LARP1B, LIAS, LMAN1, LOC102723407, LONP1, LURAP1L, MAP1LC3B, MAP1LC3B2, MARS1, MBD1, METTL4, MEX3C, MIA2, MPPE1, MTHFD1L, MTHFD2, MYL12A, MYL12B, NAPG, NARS1, NEDD4L, NPIPA3,
PCK2, PHGDH, PIAS2, PIGN, PIK3C3, PLRG1, PMAIP1, POLI, PPP1R15A, PPP4R1, PRELID3A, PSAT1, PSMG2, PTGR3, PYCR1, RAB12, RAB39B, RALBP1, RBFA, RELCH, RHBDD1, RMC1, RMP24, RNF138, RNF187,
RNMT, ROCK1, RPRD1A, RTTN, SARS1, SEH1L, SESN2, SHMT2, SLC35D4, SLC66A2, SLC6A9, SLC7A1, SMAD2, SMAD4, SMCHD1, SS18, STARD6, TCEA1, THOC1, TIMM21, TIMM44, TMEM268, TMX3, TPGS2, TRAPPC8,
TRAV8-7, TRIB3, TSEN15, TSHZ1, TUBE1, TXNL1, TXNL4A, TYMS, ULBP1, USP14, VAPA, VPS4B, WARS1, WDR7, XPOT, YARS1, YES1, ZC3H6, ZCCHC2, ZNF24, ZNF397, ZNF407, ZNF532, ZNF654, ZNF674,
ZSCAN30

Gene class: Cell line expression cluster 13: Non-specific - Mixed function
